# bloc1

Organism: Homo sapiens
Source: Harmonizome dataset GeneRIF Biological Term Annotations
Set type: biological term
Association: gene-biological term associations from literature-supported statements describing functions of genes
Measurement: association by literature curation

Genes (8):
BLOC1S2, DTNB, WASH6P, PI4K2A, BLOC1S1, BLOC1S6, ARPC2, DTNBP1
